# positive regulation of chronic inflammatory response to antigenic stimulus (GO:0002876)

Organism: Mus musculus
Source: miEAA, GO Annotations indirect mature

microRNAs (5):
- mmu-miR-125b-5p
- mmu-miR-19a-3p
- mmu-miR-296-3p
- mmu-miR-298-5p
- mmu-miR-351-5p
